Organism: Homo sapiens
Source: miEAA, NPInter precursor

microRNAs (1):
- hsa-mir-320a

microRNA set: SAMD4B
